DrugBank Drug Targets
Organism: Homo sapiens
Source: Harmonizome
Sets of proteins targeted by drugs by manual literature curation

3-amino-5-phenylpentane: CTSK, CTSV
1-alpha, 25-dihydroxyl-20-epi-22-oxa-24, 26 ,27-trihomovitamin D3: VDR
N-({[4-(AMINOSULFONYL)PHENYL]AMINO}CARBONYL)-4-METHYLBENZENESULFONAMIDE: CA2
4-Morpholin-4-Yl-Piperidine-1-Carboxylic Acid [1-(3-Benzenesulfonyl-1-Propyl-Allylcarbamoyl)-2-Phenylethyl]-Amide: CTSF
  A L-phenylalanine derivative that has formula C31H42N4O5S. (Chemical Entities of Biological Interest Ontology, CHEBI_44351)
Uridylyl-2'-5'-Phospho-Adenosine: RNASE1
N-[2-methyl-5-(methylcarbamoyl)phenyl]-2-{[(1R)-1-methylpropyl]amino}-1,3-thiazole-5-carboxamide: MAPK14
TERT-BUTYL {2-[(1,3-THIAZOL-2-YLAMINO)CARBONYL]PYRIDIN-3-YL}CARBAMATE: METAP1
(11-BETA)-11,21-DIHYDROXY-PREGN-4-ENE-3,20-DIONE: HSD11B1, NCOA1, NR3C2
6-ethyl-5-[(2S)-1-(3-methoxypropyl)-2-phenyl-1,2,3,4-tetrahydroquinolin-7-yl]pyrimidine-2,4-diamine: REN
  A quinoline that has formula C25H31N5O. (Chemical Entities of Biological Interest Ontology, CHEBI_43748)
Bis(Adenosine)-5'-Pentaphosphate: AK1, AK2, AK8
1-(2-Deoxy-2-Fluoro-3-O-Phosphono-Beta-L-Ribofuranosyl)Pyrimidine-2,4(1h,3h)-Dione: RNASE1
1-{[(3R)-3-methyl-4-({4-[(1S)-2,2,2-trifluoro-1-hydroxy-1-methylethyl]phenyl}sulfonyl)piperazin-1-yl]methyl}cyclopropanecarboxamide: HSD11B1
Alpha-Difluoromethylornithine: ODC1
2-ACETAMIDO-2-DEOXY-BETA-D-GLUCOPYRANOSE(BETA1-4)-2-ACETAMIDO-1,6-ANHYDRO-3-O-[(R)-1-CARBOXYETHYL]-2-DEOXY-BETA-D-GLUCOPYRANOSE-L-ALANYL-GAMMA-D-GLUTAMYL-MESO-DIAMINOPIMELYL-D-ALANINE: PGLYRP3
N7-Methyl-Guanosine-5'-Monophosphate: DCPS
(6E)-7-{6-[(1E)-OCT-1-ENYL]-2,3-DIAZABICYCLO[2.2.1]HEPT-2-EN-5-YL}HEPT-6-ENOIC ACID: PTGIS
N-Butyl-11-[(7r,8r,9s,13s,14s,17s)-3,17-Dihydroxy-13-Methyl-7,8,9,11,12,13,14,15,16,17-Decahydro-6h-Cyclopenta[a]Phenanthren-7-Yl]-N-Methylundecanamide: ESR2
  A 3-hydroxy steroid that has formula C34H55NO3. (Chemical Entities of Biological Interest Ontology, CHEBI_40710)
Dodecyl-Alpha-D-Maltoside: RARG
(2R)-2-{[4-(benzylamino)-8-(1-methylethyl)pyrazolo[1,5-a][1,3,5]triazin-2-yl]amino}butan-1-ol: CCNA2
dioxothiomolybdenum(VI) ion: XDH
2-[3-({Methyl[1-(2-Naphthoyl)Piperidin-4-Yl]Amino}Carbonyl)-2-Naphthyl]-1-(1-Naphthyl)-2-Oxoethylphosphonic Acid: CMA1, CTSG
  An amidopiperidine that has formula C40H35N2O6P. (Chemical Entities of Biological Interest Ontology, CHEBI_44489)
19-(cyclopropylamino)-4,6,7,15-tetrahydro-5H-16,1-(azenometheno)-10,14-(metheno)pyrazolo[4,3-o][1,3,9]triazacyclohexadecin-8(9H)-one: CSNK2A1
1-(5-{2-[(1-methyl-1H-pyrazolo[4,3-d]pyrimidin-7-yl)amino]ethyl}-1,3-thiazol-2-yl)-3-[3-(trifluoromethyl)phenyl]urea: AURKA
4-{5-[(Z)-(2-IMINO-4-OXO-1,3-THIAZOLIDIN-5-YLIDENE)METHYL]FURAN-2-YL}-2-(TRIFLUOROMETHYL)BENZENESULFONAMIDE: CCNA2
  A thiazolidinone that has formula C15H10F3N3O4S2. (Chemical Entities of Biological Interest Ontology, CHEBI_41422)
N-(5-METHYL-1H-PYRAZOL-3-YL)-2-PHENYLQUINAZOLIN-4-AMINE: CAMK1D
  A member of the class of aromatic amines that is ammonia with two of the hydrogens replaced by 5-methylpyrazol-3-yl and 2-phenylquinazolin-4-yl groups. (Chemical Entities of Biological Interest Ontology, CHEBI_78544)
N-(3-cyanophenyl)-2'-methyl-5'-(5-methyl-1,3,4-oxadiazol-2-yl)-4-biphenylcarboxamide: MAPK14
DIMETHYL-(4,5,6,7-TETRABROMO-1H-BENZOIMIDAZOL-2-YL)-AMINE: CSNK2A1
{3-[(5-CHLORO-1,3-BENZOTHIAZOL-2-YL)METHYL]-2,4-DIOXO-3,4-DIHYDROPYRIMIDIN-1(2H)-YL}ACETIC ACID: AKR1B1
4-Methylpiperazin-1-Yl Carbonyl Group: CTSV
L-N(Omega)-Nitroarginine-2,4-L-Diaminobutyric Amide: NOS1, NOS3
